Organism: Homo sapiens
Source: Probes & Drugs

Targets (9):
- ALDH1A1 (aldehyde dehydrogenase 1 family member A1): biochemical pActivity 6.1
- APOBEC3G (apolipoprotein B mRNA editing enzyme catalytic subunit 3G): biochemical pActivity 4.67
- FFP: biochemical pActivity 4.6
- LMNA (lamin A/C): biochemical pActivity 4.65
- MAPT (microtubule associated protein tau): biochemical pActivity 4.85
- RORC (RAR related orphan receptor C): biochemical pActivity 4.58
- RTT109: biochemical pActivity 4.98
- SMN1 (survival of motor neuron 1, telomeric): biochemical pActivity 4.75
- TGR: biochemical pActivity 6.15

Compound: PD148179
